GO Biological Process 2018
Organism: Drosophila melanogaster
Source: FlyEnrichr
Each entry lists genes annotated to a Gene Ontology biological process.

ptc: mRNA-cap
skeletal myofibril assembly (GO:0014866): Act88F, SelR, CanB2, Smn, Mhc, fln, up, Mical
muscle thin filament assembly (GO:0071689): Act88F, bt, Lasp, Mhc, DAAM
purine nucleotide metabolic process (GO:0006163): CG11811, CG2246, Prat, ras, Prps, Adsl
mesodermal cell migration (GO:0008078): Mrtf, AdamTS-A, pbl, Rac1, stumps, how, sli, htl
AMP biosynthetic process (GO:0006167): Adk1, Adsl, Adk2, Adss, Aprt
adenosine catabolic process (GO:0006154): Adgf-D, Adgf-E, Adgf-A, Adgf-B, Adgf-C, Ada, Adgf-A2
L-methionine salvage from methylthioadenosine (GO:0019509): Mtap, Enoph, Adi1, CG11334, CG31115, CG11134
positive regulation of insulin secretion (GO:0032024): AdipoR, unc-104, Rab1, Akh, teq
'de novo' pyrimidine nucleobase biosynthetic process (GO:0006207): r, r-l, Ak1, pyd3, su(r), Adk1, Dhod, CRMP
positive regulation of triglyceride catabolic process (GO:0010898): Lsd-1, Nprl3, Nprl2, Akh, foxo
negative regulation of peptide hormone secretion (GO:0090278): PK1-R, CG15537, GABA-B-R2, Akt, Cph, InR, Lst
activation of MAPKK activity (GO:0000186): Tao, Tak1, Ask1, drk, Alk
nephrocyte filtration (GO:0097206): Cdc42, Mec2, kirre, sns, Rac1, Amnionless, Cubn
rhabdomere membrane biogenesis (GO:0045313): Sec6, Moe, GAA1, PIG-C, PIG-S, Amph, PIG-V
regulation of muscle contraction (GO:0006937): CG3078, CG2121, Synj, Dsk, CG4928, FMRFa, Amph
muscle cell fate specification (GO:0042694): kn, abd-A, jeb, Antp, numb, Ubx, Egfr, pcs
positive regulation of NF-kappaB transcription factor activity (GO:0051092): Ddrgk1, Aos1, Uba2, CG13344, Charon
protein sumoylation (GO:0016925): nenya, Aos1, Uba2, lwr, Sumo, narya
positive regulation of MyD88-dependent toll-like receptor signaling pathway (GO:0034126): Pitslre, Herc4, Aos1, Uba2, Ubr3, Sumo, CG33223, ubl
negative regulation of compound eye retinal cell programmed cell death (GO:0046673): Apc, Diap1, norpA, ninaE, spi, Ras85D, Egfr, Galphaq
Ras85D: PPP4R2r, htl, ptc, Ulp1
response to axon injury (GO:0048678): drpr, hiw, Appl, Hr51, rtp, Sarm
inositol phosphate metabolic process (GO:0043647): Aps, l(1)G0196, Gbp1, IP3K2, Ipk1, Ipk2
regulation of ARF protein signal transduction (GO:0032012): garz, siz, ArfGAP1, Efa6, Sec71, step
protein localization to Golgi apparatus (GO:0034067): GCC185, Arl5, Vps13B, Vps13, Arl1, Rab1
plasma membrane tubulation (GO:0097320): EndoB, EndoA, Nost, Cip4, dia, CG8176, Arp3, Synd
metarhodopsin inactivation (GO:0016060): Arr1, Gprk1, Cam, Galphaq, Arr2
primary miRNA processing (GO:0031053): Ars2, Cbp20, pasha, drosha, Cbp80, mRpL44, CG7907
positive regulation of nurse cell apoptotic process (GO:0045850): Pi3K59F, Atg1, E2f1, Dp, Atg13
intestinal epithelial structure maintenance (GO:0060729): Col4a1, upd1, Atg1, Atg17, Atg9, upd2, Atg13, upd3
enteroendocrine cell differentiation (GO:0035883): Atg16, GATAe, Tsc1, ttk, Rab19, sina, phyl, sc
regulation of defense response to virus (GO:0050688): Rm62, Toll-7, me31B, Traf6, Atg18a, CG10333, Atg7, G9a
neuromuscular process (GO:0050905): Trpgamma, CG3740, Calx, Atpalpha, Nazo, Uba5, Ufm1, iav
jump response (GO:0007630): cv, Atpalpha, shakB, ben, nAChRalpha7, Ttc19
distributive segregation (GO:0032837): mtrm, nod, Mps1, Axs, mei-38, ncd
regulation of transcriptional start site selection at RNA polymerase II promoter (GO:0001178): Rbp1-like, Rbp1, SC35, Srp54, Rsf1, x16, B52, SF2
ciliary transition zone assembly (GO:1905349): dila, Cep290, Cby, B9d2, Mks1
histone H3-K9 methylation (GO:0051567): E(z), Su(var)3-9, egg, vig2, BEAF-32, G9a
positive regulation of gene silencing by miRNA (GO:2000637): DCP1, Sdc, dom, jub, gpp, Bap55
